Organism: Rattus norvegicus
Source: miEAA, GO Annotations indirect mature

microRNAs (3):
- rno-miR-133a-5p
- rno-miR-34a-3p
- rno-miR-34a-5p

microRNA set: negative regulation of catalytic activity (GO:0043086)
